Set: NAD+ ADP-ribosyltransferase activity
Species: Homo sapiens
Database: Harmonizome dataset GO Molecular Function Annotations 2023
Description: Catalysis of the reaction: NAD+ + (ADP-D-ribosyl)(n)-acceptor = nicotinamide + (ADP-D-ribosyl)(n+1)-acceptor. (Gene Ontology, GO_0003950)
Link: http://amigo.geneontology.org/amigo/term/GO:0003950
Set type: molecular function
Association: gene-molecular function associations from curated gene annotations
Measurement: association by literature curation

Genes (27):
ART5, PARP12, PARP3, ART1, SIRT4, PARP4, TNKS2, PARP15, PARP10, SIRT3, PARP14, TIPARP, SIRT1, PARP16, PARP9, SIRT2, PARP1, TNKS, PARP2, ZC3HAV1, SIRT5, PARP8, PARP11, ART3, PARP6,
SIRT6, ART4
